BGLT3 (Homo sapiens): relations recorded in curated interaction databases

BGLT3 interacts with ACTG1 (BioGRID) [PMID 32347575]; ACTN4 (BioGRID) [PMID 32347575]; ALDH18A1 (BioGRID) [PMID 32347575]; ALDOA (BioGRID) [PMID 32347575]; ATP5F1A (BioGRID) [PMID 32347575]; ATP5F1B (BioGRID) [PMID 32347575]; BARD1 (BioGRID) [PMID 32347575]; CAD (BioGRID) [PMID 32347575]; CCT2 (BioGRID) [PMID 32347575]; CCT3 (BioGRID) [PMID 32347575]; CCT5 (BioGRID) [PMID 32347575]; CCT7 (BioGRID) [PMID 32347575]; CKB (BioGRID) [PMID 32347575]; CLTC (BioGRID) [PMID 32347575]; CSE1L (BioGRID) [PMID 32347575]; DARS1 (BioGRID) [PMID 32347575]; DHX9 (BioGRID) [PMID 32347575]; DSG1 (BioGRID) [PMID 32347575]; EEF1G (BioGRID) [PMID 32347575]; EEF2 (BioGRID) [PMID 32347575]; EIF4A3 (BioGRID) [PMID 32347575]; FAF2 (BioGRID) [PMID 32347575]; FARP2 (BioGRID) [PMID 33543443]; FASN (BioGRID) [PMID 32347575]; FKBP4 (BioGRID) [PMID 32347575].
BGLT3 interacts with GANAB (BioGRID) [PMID 32347575]; GAPDH (BioGRID) [PMID 32347575]; HNRNPA1 (BioGRID) [PMID 32347575]; HNRNPA2B1 (BioGRID) [PMID 32347575]; HNRNPA3 (BioGRID) [PMID 32347575]; HNRNPH1 (BioGRID) [PMID 32347575]; HNRNPK (BioGRID) [PMID 32347575]; HNRNPU (BioGRID) [PMID 32347575]; HSP90AA1 (BioGRID) [PMID 32347575]; HSP90AB1 (BioGRID) [PMID 32347575]; HSP90B1 (BioGRID) [PMID 32347575]; HSPA4 (BioGRID) [PMID 32347575]; HSPA5 (BioGRID) [PMID 32347575]; HSPA8 (BioGRID) [PMID 32347575]; HSPD1 (BioGRID) [PMID 32347575]; ILF3 (BioGRID) [PMID 32347575]; JUP (BioGRID) [PMID 32347575]; KAT7 (BioGRID) [PMID 33543443]; KPNB1 (BioGRID) [PMID 32347575]; LMNA (BioGRID) [PMID 32347575]; LMNB1 (BioGRID) [PMID 32347575]; MATR3 (BioGRID) [PMID 32347575]; MYH9 (BioGRID) [PMID 32347575]; NPM1 (BioGRID) [PMID 32347575]; OTUD3 (BioGRID) [PMID 33543443].
BGLT3 interacts with PARP1 (BioGRID) [PMID 32347575]; PC (BioGRID) [PMID 32347575]; PHB2 (BioGRID) [PMID 32347575]; PHGDH (BioGRID) [PMID 32347575]; PKM (BioGRID) [PMID 32347575]; PRKDC (BioGRID) [PMID 32347575]; PTEN (BioGRID) [PMID 33543443]; RACK1 (BioGRID) [PMID 32347575]; RARA (BioGRID) [PMID 32347575]; RCC2 (BioGRID) [PMID 32347575]; RPN1 (BioGRID) [PMID 32347575]; RPSA (BioGRID) [PMID 32347575]; SET (BioGRID) [PMID 32347575]; SFPQ (BioGRID) [PMID 32347575]; SHMT2 (BioGRID) [PMID 32347575]; SND1 (BioGRID) [PMID 32347575]; SNRNP200 (BioGRID) [PMID 32347575]; SSRP1 (BioGRID) [PMID 32347575]; TBL2 (BioGRID) [PMID 33543443]; TKT (BioGRID) [PMID 32347575]; TUFM (BioGRID) [PMID 32347575]; UBA1 (BioGRID) [PMID 32347575]; UMOD (BioGRID) [PMID 32347575]; VIM (BioGRID) [PMID 32347575]; XRCC6 (BioGRID) [PMID 32347575].